# ABC-type phytochelatin transporter activity

Organism: Candida albicans SC5314
Source: Gene Ontology annotations
Aspect: molecular function
Evidence codes: IEA electronic annotation

Enables the directed movement of a phytochelatin from one side of a membrane to the other. Phytochelatins are a group of peptides that bind metals (Cd, Zn, Cu, Pb, Hg) in thiolate coordination complexes.

Genes annotated directly (1):
- YCF1 (ATP-binding cassette glutathione S-conjugate transporter): enables, IEA

Identifier: GO:0044604
Synonyms: ABC-type phytochelatin transmembrane transporter activity
Parent terms: is a ABC-type transporter activity
